# positive regulation of ER to Golgi vesicle-mediated transport (GO:1902953)

Organism: Mus musculus
Source: miEAA, GO Annotations indirect mature

microRNAs (3):
mmu-miR-149-5p, mmu-miR-26a-5p, mmu-miR-340-5p
